Organism: Homo sapiens
Source: ChEA3 tissue library, lung
Content: genes co-expressed with the factor in samples of this tissue

Co-expressed genes (300):
FZD7, TTYH3, MAGED4B, SCARF2, MFGE8, COL1A1, SEC61A1, COL6A2, WIZ, ZNF469, COL6A1, TEAD3, COL12A1, SYDE1, NPR2, EFEMP2, SH3BP4, ZDHHC8, PRKACA, POFUT2, P3H3, MGAT5, TMEM200C, FOXL1, SLC2A10,
TMEM214, AP2A1, SCAF1, PLOD1, PRRX2, LMF2, MARVELD1, EHD2, RHBDF1, CHAC1, CKAP4, LOXL1, WNT5A, EMILIN1, CD248, RGMB, PIK3R2, NID2, CLIP3, GPR37, LOX, LOXL2, NTF3, PLPPR2, GABRB1,
CHPF2, CNTNAP1, SERPINH1, TMEM132A, GNA11, CLIP2, DLG4, VASN, AC008522.1, FZD2, DCTN1, PLOD3, PCDHGB5, SLC39A13, SLC39A7, CHRM2, MXRA8, ADGRA2, SMO, ARHGDIA, SALL1, NLGN2, PXDN, TMEM158, DKK3,
ANO4, KDELR1, TSLIG3A, NCKAP5L, GBF1, MEIS3, PARVA, RP11-1166P10.1, QSOX1, BACE1, FBN2, DIRAS1, CSPG4, COL6A3, FKBP10, CARM1, PIP5K1C, DIP2C, BDKRB1, EFS, ZC3H7B, SEMA3F, PCDHGA7, ADAMTS7, IGFBP5,
SCARA3, GAS6, FAM171A2, EVI5L, PGAP6, ZFAND3, COL1A2, CANT1, MMP14, FBLIM1, LAMP1, DLG5, UBA1, FGD1, WLS, SRSF9P1, NT5DC2, ARSJ, TPBG, MEGF8, RP11-404P21.8, RAB11FIP5, CORO2B, ATN1, LRP10,
NEO1, GPR176, CLPTM1, ANKRD52, CTIF, SDF4, SUFU, RUSC2, PCDHGB4, FLNC, CSDC2, CREB3L2, PLXNB2, MEX3D, WNT5B, ARMCX2, CDKN1A, AP3D1, PLBD2, P4HB, TOR4A, HS6ST1, BCAR1, CALU, PEA15,
MRC2, TRAM2, LZTS2, CBARP, FZD9, LPAR1, HOXB6, DLGAP4, ZBTB47, DBN1, MLLT1, ACTG2, TIMP2, EVA1B, BDKRB2, TRIP6, RRBP1, KIF7, CHST14, BRPF3, SH3RF3, B3GNT9, ITGA5, ADCY6, TEX261,
GPC1, CUL7, NECTIN2, ZNF618, COL5A1, MAP4, FOXP4, PTOV1, ARHGAP23, ECM1, NR2F2, MAP1A, TMEM131, LARP6, TRPA1, FARP1, AKT1S1, NOMO2, FNDC4, CTDNEP1, EXT1, SSC5D, ADAMTS2, GLI2, NES,
ATXN7L3, VAT1L, NOMO1, KIRREL1, DAP, CEP170B, SLC35B2, SLC9A1, SCN5A, SND1, PRR12, ABL1, FAM20C, FMN2, LASP1, BAG6, PCOLCE, SLC22A17, SLC1A5, COL4A2, RTL8C, CLDN11, MAGED1, ECE1, MYPOP,
EPHB2, OCRL, KLF16, CDR2L, TNFRSF19, ANO10, CIC, UBALD1, UBXN6, RFNG, PRSS12, COL16A1, CTB-50L17.10, CHAMP1, MPZL1, PGAP4, LLGL1, DBNDD1, TESK1, DZIP1, TNFRSF10D, SCYL1, TMEM47, PRAG1, VPS37D,
TPM4, ZFTA, MIDN, ITGA11, FSTL1, GPSM1, ICMT, DPYSL4, LTBP1, PCNX3, CLSTN1, TPM2, ZNF777, RAB5C, COPG1, TCF3, VPS37C, FBXL19, FAM171A1, PRXL2B, FAM114A1, HDLBP, PCDHGA3, NXN, DAPK3,
SH3BP5L, EPB41L2, B3GALT6, HOMER3, HOXB3, TLN2, CUEDC1, PCDHGB3, CERCAM, ZNF358, ERF, TFE3, CHPF, CDC42EP4, MIER2, MAPK7, REXO1, OSR1, RAB23, SV2A, PTMS, MTCH1, FBRS, TMEM115, RBM15B

Transcription factor: ZNF703 (zinc finger protein 703)
